gga-miR-200b-3p
Gallus gallus, miRDB v6.0

Method: targets predicted by MirTarget, scored from 50 to 100; a score above 80 is most likely real

Predicted targets, score 80 to 90 (179):
WWC3, RASGEF1C, TBC1D12, ITGA4, TMEM167A, TMEM200A, PDIK1L, GATSL2, KRT80, CYTH3, RNASEH2B, RBM10, KIF13A, FOXF1, MBD5, PDS5B, VPS13A, KDM7A, SIK1, ERRFI1, HNF1B, LRWD1, C6orf120, JCAD, ROBO2,
ULK2, A1CF, SRSF10, KLF4, MYO9A, PPM1B, ARHGEF10, TCP11L1, SPTSSA, CYBRD1, TAOK1, GAPVD1, PPP1R3A, SCAF8, NPY6R, GPRIN2, BORCS8, CDK17, UBE2W, CHD9, GLI3, PLXNA4, BRWD3, KCNH8, PLPPR1,
S1PR3, ABCG5, MXD4, DNAJC12, NOTCH2, RNF170, PPT1, HS3ST1, RBFOX3, PHACTR2, TSC22D2, ASB4, CEP85L, GPATCH2L, CCSER1, ARHGEF7, PCDH9, ZADH2, FRS2, PI4K2B, NMRK1, DCTD, TARDBP, MPRIP, TAFA5,
WIPF1, REEP1, PDHX, WDR82, SH3PXD2A, SOCS6, BNC2, RFX7, CDH10, TMEM168, ASF1A, FBXL7, PPP4R1, ANKRD1, SMAD9, GUCD1, ZFPM2, PDGFRA, TBL1XR1, PRKCB, DPY19L1, NRBP1, JAKMIP2, KCNT2, C6orf62,
SESN3, BACH1, SEL1L, TMX4, TNFSF10, RHOT1, SLC19A3, MEX3D, RWDD3, FLI1, MIB1, RAB21, ACER3, LYPD6B, CFL2, CREB1, MTF2, SIRT6, C17orf75, RD3, SMAD5, TGDS, ZNF652, YPEL2, TP73,
DUSP1, GFOD1, PCBD1, LRSAM1, LMBRD2, UGP2, CDC16, RPS6KB1, CERT1, BMT2, PHF21A, DACH1, FNIP2, METTL21EP, PNPLA2, STX11, SLC6A15, NIT2, FANCC, FAM129A, LRRTM3, SUPT20H, EIF4E2, GUCY1A3, DPYD,
RNF145, DIEXF, PRKAB2, B3GNT5, HOXA5, RIMKLB, MTMR8, CNOT6, SGCE, PTHLH, LGR4, RASA2, SH2D4A, PTBP1, RAB11FIP5, ZMYND19, NCOA2, TBLX1, PPP2R5C, PRKG1, PRTG, EVI5, UBAC1, PPP2R5E, EHD4,
FRMD4B, CLASP2, KIF2C, YWHAG

Predicted targets, score 90 to 100 (129):
ADAMTS3, ADAMTS6, AGPAT5, ALDH6A1, ALG12, ARIH1, ASAP1, ASTN1, ASXL3, BCLAF3, BNC1, CAB39, CAMSAP2, CCDC39, CCNJ, CDYL, CELF1, CHN2, CIITA, CNEP1R1, CRKL, DENND5A, DEPDC1B, DLC1, DNAJB4,
DNAJC3, DPY19L3, EDEM3, ELL2, ERG, FAF1, FBXW7, FGD4, FGL2, FIGN, GIT2, GOSR2, GPC5, HEG1, HIPK3, HMBOX1, HNRNPD, HOOK3, IGF2R, IL17REL, IMPG2, IQSEC1, JAZF1, JUN, KBTBD3,
KERA, LHFPL6, LIPA, LOC420486, LOC423229, LOC423499, LRP1B, MAP2, MAP3K1, MAP4K4, MARCKS, MED1, MKLN1, MMD, MOSPD2, MSN, MYCT1, MYT1, NOTCH1, NOVA1, NPC1, NR5A2, NXNL2, PAPD5, PAPPA,
PAWR, PCMTD1, PHACTR3, PHF21B, PKD1, PLA2G15, PLCL1, PPFIA1, PPM1E, PPP4R2, PREX1, PTPN12, PTPN13, PTPN14, PTPN21, QKI, RAB11FIP2, RAP1B, RAPGEF2, RDH10, RECK, RGL1, RIC1, RND3, RTF1,
RUMY1, SASS6, SCN5A, SEC24A, SENP6, SESN1, SLC30A4, SLC4A7, SLC6A1, SLIT2, SLITRK1, SOX5, SPAG9, STS, SULF1, TCEB1, TLN2, TMEM135, TMEM41B, TOB1, TTL, UBE2V2, USP25, VASH2, VAT1L,
VEZF1, WASF3, YOD1, ZEB1

Transcript models since retired from RefSeq, score 80 or more (203):
XM_003641125, XM_003641349, XM_004935336, XM_004935577, XM_004936599, XM_004938249, XM_004938428, XM_004939304, XM_004939667, XM_004942264, XM_004942428, XM_004942430, XM_004943028, XM_004944560, XM_004947076, XM_004949169, XM_004949170, XM_015273686, XM_015273697, XM_015274066, XM_015274067, XM_015274086, XM_015274464, XM_015274672, XM_015274715,
XM_015275130, XM_015275133, XM_015275134, XM_015275135, XM_015275136, XM_015275137, XM_015275138, XM_015275139, XM_015275621, XM_015275702, XM_015275777, XM_015275811, XM_015275812, XM_015275814, XM_015275926, XM_015275956, XM_015275975, XM_015276006, XM_015276233, XM_015276235, XM_015276240, XM_015276499, XM_015276500, XM_015276501, XM_015276502,
XM_015276503, XM_015277634, XM_015277635, XM_015277636, XM_015277800, XM_015277805, XM_015278708, XM_015278958, XM_015279324, XM_015279325, XM_015280129, XM_015280132, XM_015280140, XM_015280426, XM_015280430, XM_015280432, XM_015280494, XM_015281305, XM_015281790, XM_015281931, XM_015281933, XM_015282785, XM_015283134, XM_015283135, XM_015283456,
XM_015283699, XM_015283865, XM_015284485, XM_015284554, XM_015284587, XM_015284690, XM_015284755, XM_015284947, XM_015284982, XM_015285120, XM_015285126, XM_015285321, XM_015285322, XM_015285323, XM_015285324, XM_015285325, XM_015285326, XM_015285327, XM_015285328, XM_015285377, XM_015285550, XM_015285551, XM_015285631, XM_015285640, XM_015286061,
XM_015286062, XM_015286317, XM_015286879, XM_015286928, XM_015287475, XM_015287568, XM_015287892, XM_015288188, XM_015288379, XM_015288380, XM_015288381, XM_015288382, XM_015288384, XM_015288399, XM_015289318, XM_015289319, XM_015289322, XM_015289323, XM_015289325, XM_015289327, XM_015289328, XM_015289329, XM_015289330, XM_015289331, XM_015289332,
XM_015289333, XM_015289334, XM_015289339, XM_015289340, XM_015289342, XM_015289456, XM_015289655, XM_015289876, XM_015289883, XM_015289884, XM_015290204, XM_015290218, XM_015290225, XM_015290307, XM_015290310, XM_015290311, XM_015290313, XM_015290315, XM_015290354, XM_015290375, XM_015291112, XM_015291415, XM_015291416, XM_015292135, XM_015292139,
XM_015292379, XM_015292386, XM_015292470, XM_015292784, XM_015293455, XM_015293464, XM_015293465, XM_015293507, XM_015294047, XM_015294096, XM_015294396, XM_015294406, XM_015294444, XM_015295540, XM_015295541, XM_015295542, XM_015295543, XM_015295544, XM_015295547, XM_015295548, XM_015295584, XM_015295585, XM_015295586, XM_015295587, XM_015295588,
XM_015295590, XM_015295591, XM_015295593, XM_015295784, XM_015295785, XM_015295787, XM_015296374, XM_015296375, XM_015297001, XM_015298528, XM_015298532, XM_015298535, XM_015298548, XM_015298556, XM_015298560, XM_015298564, XM_015298573, XM_015298594, XM_015298603, XM_015298609, XM_015298613, XM_015298618, XM_015298628, XM_015300252, XM_015300256,
XM_414141, XM_422156, XM_424827
